# GO0060271 cilium morphogenesis

Organism: Homo sapiens
Source: miEAA, miRWalk GO mature

microRNAs (31):
- hsa-miR-200a-3p
- hsa-miR-18a-5p
- hsa-let-7b-5p
- hsa-miR-429
- hsa-miR-124-3p
- hsa-miR-34a-5p
- hsa-miR-192-5p
- hsa-miR-30a-5p
- hsa-miR-106b-5p
- hsa-miR-16-5p
- hsa-miR-32-5p
- hsa-miR-339-5p
- hsa-miR-335-5p
- hsa-miR-148b-3p
- hsa-miR-9-5p
- hsa-miR-20a-5p
- hsa-miR-17-5p
- hsa-miR-877-3p
- hsa-miR-1-3p
- hsa-miR-26b-5p
- hsa-miR-215-5p
- hsa-miR-193b-3p
- hsa-miR-92a-3p
- hsa-miR-200b-3p
- hsa-miR-218-5p
- hsa-miR-103a-3p
- hsa-miR-200c-3p
- hsa-miR-324-3p
- hsa-miR-148a-3p
- hsa-miR-141-3p
- hsa-miR-98-5p
